low-density lipoprotein particle binding
Rattus norvegicus, Gene Ontology annotations

Binding to a low-density lipoprotein particle, a lipoprotein particle that is rich in cholesterol esters and low in triglycerides, is typically composed of APOB100 and APOE, and has a density of 1.02-1.06 g/ml and a diameter of between 20-25 nm.

Identifier: GO:0030169
Synonyms: LDL binding
Parent terms: is a lipoprotein particle binding
Aspect: molecular function
Evidence codes: IBA biological aspect of ancestor; IDA direct assay; IEA electronic annotation; ISO sequence orthology; ISS sequence or structural similarity; TAS traceable author statement

Genes annotated directly (10):
- Cdh13 (cadherin 13): enables, ISO
- Colec12 (collectin sub-family member 12): enables, ISS; ISO
- Crp (C-reactive protein): enables, IDA PMID:3800992; IBA; ISO
- Ldlr (low density lipoprotein receptor): enables, ISO
- Lipc (lipase C, hepatic type): enables, IDA PMID:8071607; IDA PMID:9685400
- Pcsk9 (proprotein convertase subtilisin/kexin type 9): enables, ISS; IEA; ISO
- Scarb1 (scavenger receptor class B, member 1): enables, ISS; IBA; ISO
- Scarf1 (scavenger receptor class F, member 1): enables, IBA; IEA; ISO
- Stab2 (stabilin 2): enables, ISO
- Vcan (versican): enables, TAS PMID:10397680

Genes annotated directly: enables, IEA; ISO (6):
Samd1, Sorl1, Pltp, Thbs1, Trem2, Stab1

Genes annotated directly: enables, IBA; ISO (4):
- LOC134486712 (platelet glycoprotein 4-like)
- Cd36l1 (CD36 molecule like 1)
- Cd36 (CD36 molecule)
- Msr1 (macrophage scavenger receptor 1)
